Organism: Homo sapiens
Source: Harmonizome dataset GEO Signatures of Differentially Expressed Genes for Diseases
Set type: disease perturbation
Association: gene-disease associations by differential expression of gene following disease perturbation
Measurement: gene expression by microarray

Increased expression (300):
CTSS, SCN1B, NIPSNAP2, C1QC, USE1, SLC25A36, COX6A1, PDCD4, SQSTM1, ANKH, SBF2, MECP2, NPC1, SGPL1, GNAO1, AHI1, ATP6V1D, EZH1, PDK4, TPD52L1, S100A6, S100B, SLC24A3, YTHDF2, BIRC6,
PFDN2, CNN3, TFCP2L1, LAMTOR2, SREBF1, DSTN, NPY, PSAT1, LY86, ADGRL2, CDH2, EID1, WDR7, PSME3, PAIP2B, SLC25A28, ARGLU1, C1QB, LPIN1, RHOB, SMAD1, SLC15A2, HLA-A, PSMA3, ARHGAP21,
GJA1, SCG5, PARL, DBNDD2, RCBTB1, COPE, PABPN1, SMNDC1, C1QA, CLIP4, UPF3B, ANXA5, TSNAX, HTRA1, DOCK9, TEX30, GAPDH, SYAP1, AMFR, SUDS3, SMARCA2, ANXA2, YJU2, TEX261, ORC6,
DBI, LRRC58, MAPK3, CADPS, TMED10, ANGEL2, ADIPOR2, CHD4, STAT3, PDCD5, PGLYRP1, WNK2, IL17RA, RRAGC, TBCE, COPS9, SDCBP, RERE, ETFB, POLR2D, DNAJC10, RAD23B, USP48, MRPL16, PELI1,
CELF4, ACTR2, GATM, SUMO3, KCNAB2, TYROBP, ILF3, TBK1, GFAP, SURF1, SRCAP, MARCHF7, CLIC4, HPRT1, NUCKS1, DCTN2, COQ9, SRRT, ACSL1, PNO1, SLC35E1, ECI2, HCN2, SELENOK, TMEM176A,
RPS26, CENPI, TRAPPC3, PDLIM1, SPCS2, GTF2A2, CLDND1, ELOVL5, CDC42SE2, SWI5, FYRD1, ARPC3, ATP4A, ZFTRAF1, RASSF2, DEGS1, FHL1, ROMO1, WDR81, PLPP3, PTP4A2, SELPLG, VAMP4, PHAF1, SRSF3,
TMEM62, RPL22, TMEM176B, TK2, MRTFA, GNAS, ANLN, RSL24D1, MPDU1, RBM3, B2M, DOCK7, PKP4, APBA2, TANC1, FAM76B, TNRC6A, NAGLU, UXS1, TMED7, TFCP2, TPD52, ARL6IP5, SEC22B, PCNA,
ZFR2, CD47, INPP5K, SLC2A1, WNT10A, SPARCL1, ABCG1, RIN2, PVALB, NAXE, RREB1, RAB4A, NDRG1, SLC71A1, ATP6V1H, RBBP4, FAM32A, MERTK, SCN1A, PTGES3, MBNL1, EIF4G3, PRPS1, KCNH2, DDX47,
SDHAF1, RAB8A, FERMT3, GNG5, ORMDL3, SPSB1, ANK3, CARHSP1, TMC6, SKAP2, CPNE3, UCHL5, IGF1R, CMBL, UPP2, CTSZ, RALBP1, STXBP1, MIA2, VRK3, SMAD6, CHCHD3, PRKAR1A, ALDH9A1, UBE2D3,
GOLGA4, NKAIN1, TNPO3, DNAJC7, POLR2E, MRPL48, TTC33, SEPHS2, LAPTM4A, HDAC3, HGSNAT, MYH9, SKP1, DDX24, CSNK1A1, ADGRL1, YTHDC1, EIF5, GCLC, WWP2, RPS25, LDLR, RNF208, PSME3IP1, ZNF639,
NDUFA5, ZRANB1, EGFL8, ARHGEF3, IKBKG, CANX, TAOK3, RMI1, ZKSCAN1, MAN1B1, EXOC7, RAB11B, HARS1, LGALS1, MPP3, CENPV, GPX4, ALOX15B, SNAPIN, CST3, ACTN4, POLR2J, SOD1, PITPNA, THUMPD1,
SCARB2, C11orf58, STX12, SGK1, TFR2, MAFK, EZR, MVK, ARPC5, TBC1D15, ATRAID, METTL8, SLU7, PNN, SPG21, EIF4A2, TFPT, CHMP5, RHOU, ETF1, SRSF2, TUBB4A, ITPKB, PRKDC, MYO1D

Decreased expression (300):
HDAC6, YBX1, BECN1, CCT5, GTF3C1, DLST, TUBG1, DCTN3, ATP6V0D1, FH, IARS1, DYNLL1, ABCF1, ARF1, ATXN10, CLTC, SEC61A1, HTT, NTSR2, PARP6, RAP1GAP, LEMD2, HMGN1, BLTP2, YIPF3,
LRP1, SAR1A, CS, TSLIG3A, EIF2S1, LOC102288414, PTPRO, HSPA8, MAPK8IP3, QRSL1, WDR13, LARP1, PEX6, PKIG, TMEM9B, CCNDBP1, FLII, SKI, LRRC59, GTF2I, C18orf32, ADAM11, NUDT16L1, GLRX3, NEDD4L,
NUP85, TSC2, ACSS1, HOXD13, PPA1, SLC25A20, NPDC1, SRPRA, HSPA4L, AGRN, MAEA, MRPS14, TRAPPC14, PRUNE1, FBL, ATF4, IFT172, SRP68, SPNS1, B4GALT3, AIMP1, COMMD7, REEP5, TIPRL, KLC1,
LDHA, ZNF444, LMO2, RTL6, CTNNB1, DYNC1H1, TP53BP1, SDHB, DTX1, SIPA1L2, SLC25A39, GRWD1, HEY1, MRPS31, GNB2, BTRC, NDUFA9, SENP3, RANGAP1, AP2A2, MAP1LC3B, EDF1, CORO1B, CHGA, COPS6,
HDAC5, ADARB1, ALAS1, PAPSS1, LENG9, ATP6AP1L, NECAP1, TMEM208, MRPL52, INTS3, BCAT1, RHOT1, NXT1, KGD4, ARL2BP, CUL4A, PRPF8, MYDGF, OSBPL5, TNPO2, DDAH2, SEC31A, AP3B1, SPOP, AIMP2,
RFNG, GSTM3, TIMCC, MAP2K5, BSCL2, SCG2, SPRED2, ELOF1, DDX19B, BTBD17, DMWD, NDUFS6, FEZ1, MTMR10, UNC50, FAM20C, ATP5F1C, HCFC1R1, ABL1, MMP17, DPF2, GAMT, B3GALT6, PGM1, GNG3,
CACHD1, SELENOH, PROM1, NGEF, ARHGEF25, GTPBP2, SSX2IP, CNOT12, FOXRED1, DDX54, HSPH1, TUBB3, RCOR2, SIGMAR1, IMPDH2, FLCN, ZNF706, LLGL1, RRS1, TP53INP2, UROS, RGS14, PTGR1, PRKAR1B, PTPN9,
DOC2B, NAT8B, PIGM, MRPL38, PABPC1, ATP13A2, DIAPH1, CACNB3, CALB1, ZFAND5, ICAM5, ANKRD17, TIMM23, GGCT, CCT4, DNAJB6, EIF3D, SRM, PCYT2, PDK3, SIDT2, RAP1GDS1, OGDH, PLK4, RAB5IF,
DEF8, ZNRF1, BAG1, UQCRHL, FAM50A, MOG, POU6F1, NUP50, NUDT4, SOX4, ADPRH, ATP6V0A2, MORF4L2, MARS1, SIRT2, LEP, CDH6, NME1, ESYT1, AGFG1, DENND5A, AKT2, MBD6, TMEM205, PPP2CB,
CDK4, IL6ST, DDX46, PSMC3, DDX18, HDHD2, ANKRD10, RAMP1, DLG3, DFFA, MSH6, NONO, FKBP1B, CLDN11, TYSND1, MTOR, MTCH2, JAGN1, ACAD9, CCT3, PRPSAP1, ARMCX2, USP19, INPP5B, GLO1,
GRAMD2B, AHCYL1, TESK1, SLC60A1, FNTA, GSK3A, SOCS5, ZDHHC7, LMTK1, AUP1, TRAF3, RBMX, CCNG2, TXN2, BSDC1, SPOCK2, SLC16A6, DCTN1, DDA1, TMTC2, BCKDK, TRAK2, PSMG1, CFAP418, DOLPP1,
NEO1, EFHD2, SCAMP3, RRM2, NRAS, HAX1, RAB3IP, RPF2, NDUFV1, PPP1R15B, PURB, HADHB, TIMM8B, SQLE, PTPRF, TSEN34, SLC25A17, CXXC1, ATP2A2, CDK18, RAF1, NUP62, MARCKSL1, PPIB, ACTL6B

Gene set: Senescence_CNS - Brain - Hippocampus (MMHCC)_GSE5078
Study: GSE5078
Link: http://www.ncbi.nlm.nih.gov/geo/query/acc.cgi?acc=GSE5078
